Organism: Homo sapiens
Source: Enrichr library DisGeNET
Set type: genes associated with a disease
Resource: https://www.disgenet.org

Genes (65):
ACAN, ACP5, AFF4, ALG9, ALPL, AMER1, B3GALT6, B3GAT3, BMP2, BMPR1A, COL1A1, COL1A2, COL2A1, CREBBP, CTSK, DLL3, DMP1, EBP, EGFR, FGD3, FGFR2, FGFR3, FST, GALNS, GH1,
HSPA9, HSPG2, IDUA, KIF22, LIFR, LMX1B, MAB21L2, MAPK1, MPEG1, NPPC, NPR2, NTRK1, NUP214, PAPSS2, PDE4D, PDGFRA, PGM3, POP1, PRMT7, PTHLH, RMRP, ROR2, RPS27, RUNX2, SBDS,
SCD, SGCG, SH3PXD2B, SHOX, SKAP1-AS2, SLC26A2, SLC35A3, SLC35D1, SOX9, STAT1, THRA, TMEM216, TRPS1, TRPV4, TTK

Set: Skeletal dysplasia
